Relations of Homo sapiens PWWP3B in MSigDB transcription factor motif sets, through Pathway Commons

PWWP3B has its expression controlled by FOXA1; FOXO4; MAZ; MEF2A; ZEB1.